microRNA set: mir-1324
Species: Homo sapiens
Database: miEAA, miRBase Family precursor

microRNAs (1):
hsa-mir-1324
